Transcription factor: ETV6 (ETS variant transcription factor 6)
Species: Homo sapiens
Database: ChEA3 tissue library, liver
Content: genes co-expressed with the factor in samples of this tissue

Co-expressed genes (300):
BCL11A, RPL15P4, CNTRL, SPINK2, FLT3, BEND4, AC010731.6, RPL6P29, CRYGD, IGLL1, POU4F3, GAPT, NRIP1, RP11-525E9.1, AC254944.1, RP11-262D11.2, KCNQ5, VPREB1, CTD-2287O16.1, ARHGEF6, ATP8B4, CCDC171, FGF16, OR2L3, CD34,
TESPA1, MTND2P5, CASP2, OR2L8, TNFRSF13C, RP11-489M13.1, RP11-325O24.5, LTV1P1, SETP11, KLHL6, RP11-757O6.7, RFX7, RP11-561N12.1, RP11-113C12.8, KMT2A, HTR1F, NPR3, RP11-615I2.3, SELL, CTD-2576D5.2, MRPS31P2, ELAVL4, SNURFL, PRSS57, NKAIN2,
MTRNR2L10, CALN1, MEF2C, RP11-551G24.2, ZNF521, ERG, ADGRE2, STARD9, HSF5, SEPTIN6, MTND5P15, RBBP8P1, VAV3, MTRNR2L11, KB-1517D11.2, ELOCP30, WDFY4, RP11-34P1.2, KAT6B, USP17L7, CIITA, RPS3AP43, OR3B1P, MYB, EGFEM1P,
CBFA2T3, RP11-655M14.4, RP11-62J1.3, AC018865.5, NAP1L1P2, OR2D2, ZEB2, FLI1, RUNX1, OR2L9P, CEP68, IFNL4, CD37, NOL4L, MSI2, KAT6A, CERKL, ZNF680P1, GUCY1A1, RPL19P21, SLC8A3, ARID1B, MARF1, DOCK2, FOXP1,
TASL, MTAPP2, MTRNR2L8, RP11-478B9.3, SPEN, FCHSD2, AC004893.10, SIN3A, ELMO1, XKR3, EEF1E1-BLOC1S5, SINHCAFP1, CLEC9A, HSPD1P10, LRRC70, MYCBP2, FAM13B, GATAD2B, CARD8, GIT2, CTD-2576D5.3, ITPR1, CTD-2370N5.3, NCKAP1L, EAF2,
FKBP6, CEP135, TAOK3, CTC-432M15.3, RP11-343H5.4, NRROS, RPL7P17, HNRNPDP1, PIK3CG, PLD4, ZNF660, GNA15, RSF1, CYTL1, RP11-777B9.1, TRA2B, MLLT3, HLA-DQA1, TNRC6B, TUBGCP4, YLPM1, DOCK8, IGLL3P, CELF2, GS1-115G20.2,
MAST4, KANSL1, KMT2E, PHACTR1, DOCK10, MCTP1, ANKRD36B, STK32B, MAP4K2, BCL2, MLXIP, H2AC10P, MDM4, RABGAP1, FAM180B, TARBP1, CBL, AP000662.9, TOP2B, ZNF26, HELB, PRDM2, RP11-244H3.4, ARHGAP15, RP11-403D15.1,
TCF4, INPP4B, NIN, LRRC37B, AFF2, NDE1, JMJD1C, SETP12, ATP8A1, ANGPT1, ABCF2P2, P2RX1, CEP83, MYOZ3, TET2, JAK3, TGFBRAP1, PUDPP1, NFATC2, EVI2B, KCNMB1, ADNP, SETD2, SLC12A6, MBD5,
RPS11, ARID2, GRAMD4P3, CDCA7, FNBP1, BICRAL, ATXN7, CD84, ANKRD28, BLOC1S6, ELK3, EYA3, ZNF492, CEP295NL, ADAM22, SNX6P1, AGO3, SENP5, NABP1, PEAK1, MGA, ZDHHC15, RBM28, CBX5, SMARCC1,
SNX29, RPS7P7, OR2L5, REL, RPAP2, FANCD2P2, PAN3, ZNF609, RP11-557J10.3, MAML3, MPL, ARIH1, ZFC3H1, FAM241A, RP11-271K11.5, PLCH1, RP11-468O2.1, BACH2, AIF1, ALPK1, TMEM45A, REV3L, SPNS3, ZNF257, MACF1,
SRSF6, RC3H1, CLEC20A, SFT2D2, MSL2, STAT5A, RADIL, DNMT3A, AC098817.5, VN1R37P, PHC3, POU2F2, SYNGAP1, SATB1, KPNA5, PTPRE, OR2AK2, ZNF506, RP11-767L7.1, GPATCH2L, EFCAB13, RP11-697N18.2, STAP1, SMG1, KMT2C,
MCTP2, DNAJB6, LCOR, CASP10, CLASP1, MLLT10, TTC7B, CRIP1P2, CFLAR, OTUD4, ASH1L, TTLL10, ZNF439, IL5RA, PCF11, PAPOLG, ZBTB8A, WDR49, MIPOL1, ADAT2, BRWD3, CRYGEP, RP11-243J16.8, RPL7P18, CTD-2525I3.8
